Organism: Mus musculus
Source: miEAA, GO Annotations indirect mature

microRNAs (11):
- mmu-miR-301b-3p
- mmu-miR-340-5p
- mmu-miR-26a-5p
- mmu-miR-223-3p
- mmu-miR-758-3p
- mmu-miR-17-5p
- mmu-miR-9-5p
- mmu-miR-425-5p
- mmu-miR-144-3p
- mmu-miR-33-3p
- mmu-miR-33-5p

microRNA set: phosphatidylserine floppase activity (GO:0090556)
